lymph node development
Homo sapiens, Harmonizome dataset GO Biological Process Annotations 2015

The process whose specific outcome is the progression of lymph nodes over time, from their formation to the mature structure. A lymph node is a round, oval, or bean shaped structure localized in clusters along the lymphatic vessels, with a distinct internal structure including specialized vasculature and B- and T-zones for the activation of lymphocytes. (Gene Ontology, GO_0048535)

Link: http://amigo.geneontology.org/amigo/term/GO:0048535
Set type: biological process

Genes (17):
- IL15 (interleukin 15)
- RORC (RAR related orphan receptor C)
- IKZF1 (IKAROS family zinc finger 1)
- CXCR5 (C-X-C motif chemokine receptor 5)
- CD248 (CD248 molecule)
- IL7R (interleukin 7 receptor)
- LTA (lymphotoxin alpha)
- TGFB1 (transforming growth factor beta 1)
- CXCL13 (C-X-C motif chemokine ligand 13)
- RC3H2 (ring finger and CCCH-type domains 2)
- LTB (lymphotoxin beta)
- RC3H1 (ring finger and CCCH-type domains 1)
- SPNS2 (SPNS lysolipid transporter 2, sphingosine-1-phosphate)
- FADD (Fas associated via death domain)
- RIPK3 (receptor interacting serine/threonine kinase 3)
- NKX2-3 (NK2 homeobox 3)
- TNFRSF11A (TNF receptor superfamily member 11a)
